PALMD (Homo sapiens): relations recorded in curated interaction databases

PALMD interacts with ABLIM3 (IntAct/BioGRID) [PMID 32296183]; ANXA2 (IntAct/BioGRID) [PMID 30021884]; ATP2A2 (IntAct/BioGRID) [PMID 30021884]; BAG6 (IntAct/BioGRID) [PMID 26496610]; DBN1 (IntAct/BioGRID) [PMID 26496610]; DISC1 (IntAct) [PMID 31413325]; ELAVL4 (IntAct) [PMID 32814053]; EZR (IntAct/BioGRID) [PMID 29568061]; HNF4A (BIND) [PMID 14988562]; HTT (IntAct) [PMID 32814053]; NF2 (IntAct) [PMID 28514442]; NXF1 (BioGRID) [PMID 22658674]; SH3KBP1 (BioGRID) [PMID 19531213]; SHMT2 (BioGRID) [PMID 22658674]; SORT1 (IntAct/BioGRID) [PMID 26496610]; SWSAP1 (IntAct) [PMID 31665741]; TIMM13 (IntAct/BioGRID) [PMID 26496610]; WFS1 (IntAct) [PMID 32814053]; XPO1 (BioGRID) [PMID 26673895].